Organism: Drosophila melanogaster
Source: Alliance of Genome Resources disease annotations
Evidence codes: IEA electronic annotation

Associated genes (1):
- Galphao (G protein alpha subunit o): implicated via orthology, IEA based on GNAO1 (Hsa), Gnao1 (Mmu)

Disease: neurodevelopmental disorder with involuntary movements
A movement disease characterized by delayed psychomotor development and infantile or childhood onset of hyperkinetic involuntary movements, including chorea and athetosis that has material basis in heterozygous mutation of the GNAO1 gene on chromosome 16q13.
Identifier: DOID:0112276
Synonyms: NEDIM
Parent terms: is a autosomal dominant disease; is a movement disease; is a Neurodevelopmental Disorders
